Compound: FLAVANONE
Species: Homo sapiens
Database: DGIdb

Targets (8):
- ADORA3 (adenosine A3 receptor): inhibitor; GuideToPharmacology
- ALOX15 (arachidonate 15-lipoxygenase): DTC
- HPGD (15-hydroxyprostaglandin dehydrogenase): DTC
- HSD11B1 (hydroxysteroid 11-beta dehydrogenase 1): TTD
- KDM4E (lysine demethylase 4E): DTC
- POLK (DNA polymerase kappa): DTC
- TARDBP (TAR DNA binding protein): DTC
- TP53 (tumor protein p53): DTC
